Phenotype: stress fiber
Species: Drosophila melanogaster
Database: FlyBase phenotype annotations (phenotypic class, or the anatomical structure affected)

Genes whose perturbation gives this phenotype (5):
- chic (chickadee): chic<01320> (somatic clone) PMID:19903692
- Dg (Dystroglycan): Dg<O86> (cell autonomous, somatic clone) PMID:19154720
- mys (myospheroid): mys<11> (somatic clone) PMID:19903692
- Sema5c (Semaphorin 5c): Sema5c<K175> (oogenesis) PMID:30827914
- Tm1 (Tropomyosin 1): Tm1<KO> (adult stage, female, somatic clone) PMID:27396338
